# 'de novo' cotranslational protein folding

Organism: Macaca mulatta
Source: Gene Ontology annotations
Aspect: biological process
Evidence codes: IBA biological aspect of ancestor; IEA electronic annotation

The process of assisting in the correct noncovalent assembly of the ribosome-bound nascent chains of a multidomain protein whilst other parts of the protein are still being translated.

Genes annotated directly (3):
- DNAJC2 (DnaJ heat shock protein family (Hsp40) member C2): involved in, IBA; IEA
- PBDC1 (polysaccharide biosynthesis domain containing 1): involved in, IBA
- TELO2 (telomere maintenance 2): involved in, IBA

Identifier: GO:0051083
Synonyms: 'de novo' co-translational protein folding; multidomain protein assembly; nascent polypeptide association
Parent terms: is a 'de novo' protein folding
